regulation of chromosome separation
Rattus norvegicus, Gene Ontology annotations

Any process that modulates the frequency, rate or extent of chromosome separation.

Identifier: GO:1905818
Parent terms: is a regulation of chromosome segregation
Regulates: regulates chromosome separation
Child terms with annotated genes: regulation of mitotic sister chromatid separation (50); regulation of meiotic chromosome separation (5); negative regulation of chromosome separation (28); positive regulation of chromosome separation (27)
Aspect: biological process
Evidence codes: IBA biological aspect of ancestor; IEA electronic annotation; ISO sequence orthology; ISS sequence or structural similarity

Genes annotated directly (2):
- Csnk2a1 (casein kinase 2 alpha 1): involved in, ISS; ISO
- Csnk2a2 (casein kinase 2 alpha 2): involved in, IBA; IEA; ISO

Further genes annotated to more specific terms (63):
- Ncapg (non-SMC condensin I complex, subunit G)
- Ttk (Ttk protein kinase)
- Xrcc3 (X-ray repair cross complementing 3)
- Ik (IK cytokine)
- Cdc20 (cell division cycle 20)
- Knl1 (kinetochore scaffold 1)
- Smc4 (structural maintenance of chromosomes 4)
- Rad21 (RAD21 cohesin complex component)
- Ube2c (ubiquitin-conjugating enzyme E2C)
- Gen1 (GEN1 structure-specific endonuclease)
- Anapc7 (anaphase promoting complex subunit 7)
- Klhl22 (kelch-like family member 22)
- Plscr1 (phospholipid scramblase 1)
- Prpf4b (pre-mRNA processing factor 4B)
- Khdc3 (KH domain containing 3, subcortical maternal complex member)
- Usp44 (ubiquitin specific peptidase 44)
- Ncapg2 (non-SMC condensin II complex, subunit G2)
- Dusp1 (dual specificity phosphatase 1)
- Nsmce2 (NSE2 SUMO ligase component of SMC5/6 complex)
- Plk1 (polo-like kinase 1)
- Tex14 (testis expressed 14, intercellular bridge forming factor)
- Zwilch (zwilch kinetochore protein)
- Prap1 (proline-rich acidic protein 1)
- Anapc5 (anaphase-promoting complex subunit 5)
- Mad2l1bp (MAD2L1 binding protein)
- Apc (APC regulator of WNT signaling pathway)
- Zwint (ZW10 interacting kinetochore protein)
- Zfp207 (zinc finger protein 207)
- Ncaph2 (non-SMC condensin II complex, subunit H2)
- Anapc11 (anaphase promoting complex subunit 11)
- Bub1b (BUB1 mitotic checkpoint serine/threonine kinase B)
- Ncapd2 (non-SMC condensin I complex, subunit D2)
- Fbxo5 (F-box protein 5)
- Mad1l1 (mitotic arrest deficient 1 like 1)
- Spdl1 (spindle apparatus coiled-coil protein 1)
- Tpr (translocated promoter region, nuclear basket protein)
- Bub1 (BUB1 mitotic checkpoint serine/threonine kinase)
- Haspin (histone H3 associated protein kinase)
- Rb1 (RB transcriptional corepressor 1)
- Dync1li1 (dynein cytoplasmic 1 light intermediate chain 1)
- Chfr (checkpoint with forkhead and ring finger domains)
- Npb (neuropeptide B)
- Mad2l1 (mitotic arrest deficient 2 like 1)
- Ncaph (non-SMC condensin I complex, subunit H)
- Cul3 (cullin 3)
- Ccnb1 (cyclin B1)
- Numa1 (nuclear mitotic apparatus protein 1)
- Mapk15 (mitogen-activated protein kinase 15)
- Smc2 (structural maintenance of chromosomes 2)
- Ndc80 (NDC80 kinetochore complex component)
- Ska1 (spindle and kinetochore associated complex subunit 1)
- Kntc1 (kinetochore associated 1)
- Birc5 (baculoviral IAP repeat-containing 5)
- Atm (ATM serine/threonine kinase)
- Anapc15 (anaphase promoting complex subunit 15)
- Cdk5rap2 (CDK5 regulatory subunit associated protein 2)
- Cenpe (centromere protein E)
- Trip13 (thyroid hormone receptor interactor 13)
- Ska3 (spindle and kinetochore associated complex subunit 3)
- Mos (MOS proto-oncogene, serine/threonine kinase)
- Lcmt1 (leucine carboxyl methyltransferase 1)
- Ncapd3 (non-SMC condensin II complex, subunit D3)
- Zw10 (zw10 kinetochore protein)
